# thrombomodulin

Organism: Homo sapiens
Source: Harmonizome dataset GeneRIF Biological Term Annotations
Set type: biological term
Association: gene-biological term associations from literature-supported statements describing functions of genes
Measurement: association by literature curation

Genes (44):
- THBD (thrombomodulin)
- TP53 (tumor protein p53)
- ATF2 (activating transcription factor 2)
- NOS3 (nitric oxide synthase 3)
- PROC (protein C, inactivator of coagulation factors Va and VIIIa)
- ICAM1 (intercellular adhesion molecule 1)
- ADIPOQ (adiponectin, C1Q and collagen domain containing)
- TFPI (tissue factor pathway inhibitor)
- CAMK2B (calcium/calmodulin dependent protein kinase II beta)
- SP3 (Sp3 transcription factor)
- SERPINE1 (serpin family E member 1)
- MCAM (melanoma cell adhesion molecule)
- SERPINE2 (serpin family E member 2)
- SP1 (Sp1 transcription factor)
- PTGS2 (prostaglandin-endoperoxide synthase 2)
- MAPK8 (mitogen-activated protein kinase 8)
- TGFB1 (transforming growth factor beta 1)
- MIF (macrophage migration inhibitory factor)
- VWF (von Willebrand factor)
- RARB (retinoic acid receptor beta)
- PDGFB (platelet derived growth factor subunit B)
- EDN1 (endothelin 1)
- VEGFA (vascular endothelial growth factor A)
- VKORC1 (vitamin K epoxide reductase complex subunit 1)
- ETS1 (ETS proto-oncogene 1, transcription factor)
- RXRA (retinoid X receptor alpha)
- KLF2 (KLF transcription factor 2)
- HMGB1 (high mobility group box 1)
- CPB2 (carboxypeptidase B2)
- CRP (C-reactive protein)
- PLAT (plasminogen activator, tissue type)
- MCL1 (MCL1 apoptosis regulator, BCL2 family member)
- PROCR (protein C receptor)
- EGFR (epidermal growth factor receptor)
- SELE (selectin E)
- CD248 (CD248 molecule)
- RHBDL2 (rhomboid like 2)
- SERPINC1 (serpin family C member 1)
- ACVRL1 (activin A receptor like type 1)
- CYP2C9 (cytochrome P450 family 2 subfamily C member 9)
- SELP (selectin P)
- CHST10 (carbohydrate sulfotransferase 10)
- HDAC4 (histone deacetylase 4)
- F2 (coagulation factor II, thrombin)
